Organism: Homo sapiens
Source: CellMarker 2.0
Tissue: Stomach
Condition: Gastric Cancer

Marker genes (32):
- B3GAT1 (beta-1,3-glucuronyltransferase 1): experiment (PMID 34054812)
- CDK5R1 (cyclin dependent kinase 5 regulatory subunit 1): experiment (PMID 34054812)
- CHGB (chromogranin B): experiment (PMID 34054812)
- CHI3L2 (chitinase 3 like 2): experiment (PMID 34054812)
- CXCL13 (C-X-C motif chemokine ligand 13): experiment (PMID 34054812)
- CXCR5 (C-X-C motif chemokine receptor 5): reported as BLR1; experiment (PMID 34054812)
- ELAPOR1 (endosome-lysosome associated apoptosis and autophagy regulator 1): reported as KIAA1324; experiment (PMID 34054812)
- H4C12 (H4 clustered histone 12): reported as HIST1H4K; experiment (PMID 34054812)
- HEY1 (hes related family bHLH transcription factor with YRPW motif 1): experiment (PMID 34054812)
- ICA1 (islet cell autoantigen 1): experiment (PMID 34054812)
- KCNK5 (potassium two pore domain channel subfamily K member 5): experiment (PMID 34054812)
- LDLRAD4 (low density lipoprotein receptor class A domain containing 4): reported as C18orf1; experiment (PMID 34054812)
- MAF (MAF bZIP transcription factor): experiment (PMID 34054812)
- MAGEH1 (MAGE family member H1): experiment (PMID 34054812)
- MRTFB (myocardin related transcription factor B): reported as MKL2; experiment (PMID 34054812)
- MYO6 (myosin VI): experiment (PMID 34054812)
- MYO7A (myosin VIIA): experiment (PMID 34054812)
- PASK (PAS domain containing serine/threonine kinase): experiment (PMID 34054812)
- PDCD1 (programmed cell death 1): experiment (PMID 34054812)
- POMT1 (protein O-mannosyltransferase 1): experiment (PMID 34054812)
- PTPN13 (protein tyrosine phosphatase non-receptor type 13): experiment (PMID 34054812)
- PVALB (parvalbumin): experiment (PMID 34054812)
- SH3TC1 (SH3 domain and tetratricopeptide repeats 1): experiment (PMID 34054812)
- SIRPG (signal regulatory protein gamma): experiment (PMID 34054812)
- SLC7A10 (solute carrier family 7 member 10): experiment (PMID 34054812)
- SMAD1 (SMAD family member 1): experiment (PMID 34054812)
- ST8SIA1 (ST8 alpha-N-acetyl-neuraminide alpha-2,8-sialyltransferase 1): experiment (PMID 34054812)
- STK39 (serine/threonine kinase 39): experiment (PMID 34054812)
- THADA (THADA armadillo repeat containing): experiment (PMID 34054812)
- TOX (thymocyte selection associated high mobility group box): experiment (PMID 34054812)
- TSHR (thyroid stimulating hormone receptor): experiment (PMID 34054812)
- ZNF764 (zinc finger protein 764): experiment (PMID 34054812)

Cell type: T follicular helper(Tfh) cell, Stomach, Gastric Cancer
Cell Ontology: CL:0002038
Papers: Immune Landscape of Gastric Carcinoma Tumor Microenvironment Identifies a Peritoneal Relapse Relevant Immune Signature. Frontiers in immunology 2021 (PMID 34054812)
